Transcription factor: ZBTB41 (zinc finger and BTB domain containing 41)
Species: Homo sapiens
Database: ChEA3 tissue library, muscle
Content: genes co-expressed with the factor in samples of this tissue

Co-expressed genes (300):
STAM2, PTAR1, GTF2A1, APPBP2, CMTR2, RO60, WASHC4, SKIC3, RLIM, CFAP97, TOPORS, ZNF148, COG3, SLC30A6, SMAD5, DNAJB14, ARHGAP12, LIN7C, NBN, BNIP2, VMA21, ACAP2, TBL1XR1, ETAA1, SLC35F5,
TASOR, TBK1, MAN1A2, TRPM7, SNX14, EXOC5, PDZD8, PDS5A, DYNC2H1, ZBTB1, PIGN, DCAF17, RAB3GAP2, ZMYM1, KATNAL1, ATM, ITCH, PAFAH1B2, ATP7A, SHOC2, DNAJC13, UHMK1, LMBRD2, TMTC3, CSNK1G3,
DNAJC3, ZNF451, ATP11B, ATL3, ATR, ZZZ3, SLC39A9, EDEM3, BBS10, SPART, CDC42BPA, SMARCAD1, BROX, SOCS4, RAB22A, ATF2, CEP162, MFAP3, POLK, LCA5, PIK3CA, AQR, ZNF699, ZNF184, CEP120,
SGTB, SMU1, ZNF112, TBC1D12, EXOC1, TTC3, UBA6, ZNF654, STT3B, ERCC6L2, PHACTR2, CEP97, PPP4R2, BBX, ARFIP1, AL109923.1, ZBTB11, MIB1, TENT4B, CHM, MIS18BP1, SRBD1, FHIP2A, TNPO1, WAPL,
SBNO1, RNF6, RAB11FIP2, ATP6V1A, ASCC3, SMC6, AKAP11, PIBF1, MSH3, BAG5, ZFR, AHI1, MSANTD4, LRRC58, MOB1A, SRPK2, CEP295, FER, ANKRD13C, FOXN2, ARB2A, BCLAF1, TBCEL, TMOD3, ANKIB1,
PIGK, ZDHHC20, TMX3, TTC14, PRPF40A, ADAM10, ZDHHC17, TRIP11, ZBTB24, RBM27, DMXL1, ZNF616, ACSL3, ODR4, NUFIP2, CPLANE1, PDGFC, GOLM2, STXBP5, RBAK, RECQL, FKTN, ELMOD2, RUFY2, POT1,
RPS6KC1, VPS4B, SUDS3, GDAP2, ZNF81, SKIL, ZNF221, FAM111A, SEL1L, AGGF1, TMEM184C, UBE2W, SLFN5, PWWP2A, VCPIP1, ZNF624, SP3, GCC2, MTDH, ZNF484, POLI, BCAT1, BLTP3B, COG6, VIRMA,
OTULIN, SERINC1, NPHP3, RP11-210N13.1, HERC4, SECISBP2L, ARFGEF1, GOPC, ASB7, IQGAP1, MAN2A1, IMPACT, PSD3, GTF2H1, ADAM17, SAR1A, NPAT, AGPS, MAP3K2, LEMD3, MTX3, UFM1, KLF12, SLC30A7, KIAA1586,
C1GALT1, PTEN, DCUN1D4, MYO5A, DHX29, ARL6, CEP57L1, KLHL11, RELCH, CPSF2, AP1AR, RP11-745A24.1, RBM45, RBMS3, ZNF260, MINDY2, NBEAL1, CDK13, PHF3, SLC33A1, EVI5, CCNT1, AHR, BTBD10, MANEA,
GNPDA2, PGGT1B, G3BP1, FAM20B, NIN, CEP290, TPR, KBTBD6, SPAST, AFTPH, PIK3C2A, KLHL9, LIN54, ATF6, SACM1L, INTS2, EEA1, CREB1, LPGAT1, CLTC, GOLGB1, WDR36, SEC22C, ZMPSTE24, TRMT5,
ZNF28, SPICE1, RC3H2, RAP2A, IRAK4, GABPA, ANAPC4, THOC2, HCFC2, HEATR5A, REEP3, RASSF8, WDFY1, BDP1, SMC5, STAG1, PRKD3, INTS8, ZNF510, WDR11, RARS1, SEC23A, SHLD2, ZUP1, ZNF12,
CAND1, GDI2, RBBP9, UTP25, MIA3, RP11-598P20.3, ARID4B, LMAN1, ZNF644, FNDC3B, VPS41, OSBPL8, MIER1, PBRM1, NBPF19, CD109, ZNF800, TAF2, TUT7, SENP5, CNTLN, CEP44, CHD9, TOR1AIP2, SETX
